hsa-miR-939
Homo sapiens, Harmonizome dataset TargetScan Predicted Conserved microRNA Targets

microRNA 939. microRNAs (miRNAs) are short (20-24 nt) non-coding RNAs that are involved in post-transcriptional regulation of gene expression in multicellular organisms by affecting both the stability and translation of mRNAs. miRNAs are transcribed by RNA polymerase II as part of capped and polyadenylated primary transcripts (pri-miRNAs) that can be either protein-coding or non-coding. The primary transcript is cleaved by the Drosha ribonuclease III enzyme to produce an approximately 70-nt stem-loop precursor miRNA (pre-miRNA), which is further cleaved by the cytoplasmic Dicer ribonuclease to generate the mature miRNA and antisense miRNA star (miRNA*) products. The mature miRNA is incorporated into a RNA-induced silencing complex (RISC), which recognizes target mRNAs through imperfect base pairing with the miRNA and most commonly results in translational inhibition or destabilization of the target mRNA. The RefSeq represents the predicted microRNA stem-loop. [provided by RefSeq, Sep 2009] (NCBI Entrez Gene Database, 100126351)

Link: http://www.targetscan.org/cgi-bin/targetscan/vert_70/targetscan.cgi?mirg=hsa-miR-939
Set type: microRNA
Association: target gene-microRNA associations predicted using conserved miRNA seed sequences
Measurement: association by computational motif search

Genes (173):
SUFU, ANGPTL6, PMVK, NECTIN4, TMPRSS2, TNF, TSC22D3, LNX2, TRIM3, TGM1, S1PR2, C20orf203, ZDHHC18, ZBTB7B, SLC26A2, MGRN1, SMPDL3B, CHD3, RARA, ACP2, STIM1, RAB1B, GRIA1, LRSAM1, BCORL1,
TOLLIP, CADM3, CPLX2, SPRY3, EHD2, ATXN7L3, ZC4H2, TP53INP2, CREG2, AHCYL2, KLHL3, TNFAIP1, INHBB, PHC2, SLC34A2, LIPG, ELL, DCX, MN1, ZNF70, SZRD1, VEGFA, RHOQ, VAMP2, MYLK2,
SLC35F1, CHODL, OSBPL7, UBE2D3, KDM6B, TEAD1, FNDC4, RTL6, SPTB, SLC36A1, AUP1, FST, BSDC1, UBTF, NSMF, NFASC, NRXN2, KAT7, GNAI2, TAOK2, COXFA4L2, EPB41L1, STK40, BAHD1, CSNK1A1,
PRKACA, GGT7, CDR2L, TAMALIN, MRO, THRA, PPT2, SSBP3, GSPT1, OSR1, ZDHHC7, XIAP, CBFA2T2, GABRA3, HDGF, STAU1, RASL10B, SLC16A2, TMEM164, TFE3, PTGFRN, OSM, BCL2L2, TRIM66, EPB41,
PAFAH1B2, RBM25, SPEG, CYFIP2, TBC1D25, LIMK1, CNIH2, GIGYF1, GIGYF2, MINK1, MARK2, BRD2, AGPAT2, HOXC11, MIP, WDTC1, SCN4A, EGLN2, GDF6, FXYD7, VPS53, ANKFY1, SLC11A1, CNOT3, HECTD4,
ARMH3, KLF13, BACH2, NYAP1, AGAP2, RNF40, GIT1, ZNF618, HEMK1, PDE1B, SF1, PTPRT, MAFF, PLPPR2, RBM14, LIMD2, CNNM4, CRTAP, HIPK2, C2CD2L, RBM24, SYNGAP1, PRX, GPD1, VAT1,
SH3PXD2B, CAMK2N2, CBL, CACNG2, MDM4, MNT, CCDC97, UCHL5, MGAT3, ETNK1, SYT2, ANKRD13B, DDHD1, DNAJB2, TNRC6B, KMT2D, FIGNL2, PSD3, TMOD2, ATXN1L, EEIG1, GATAD2B, PACSIN1
